olfactory nerve formation
Macaca mulatta, Gene Ontology annotations

The process that gives rise to the olfactory nerve. This process pertains to the initial formation of a structure from unspecified parts. The olfactory nerve is a collection of sensory nerve rootlets that extend down from the olfactory bulb to the olfactory mucosa of the upper parts of the nasal cavity. This nerve conducts odor information to the brainstem.

Identifier: GO:0021628
Parent terms: is a cranial nerve formation; part of olfactory nerve morphogenesis
Aspect: biological process
Evidence codes: IEA electronic annotation

Genes annotated directly (2):
- PLXNA3 (plexin A3): involved in, IEA
- PLXNA1 (plexin A1): involved in, IEA
